microRNA set: Ska3
Species: Mus musculus
Database: miEAA, miRTarBase mature

microRNAs (2):
mmu-miR-24-3p mmu-miR-149-5p
